Organism: Canis lupus familiaris
Source: Gene Ontology annotations
Aspect: molecular function
Evidence codes: IBA biological aspect of ancestor; IEA electronic annotation; ISS sequence or structural similarity

Genes annotated directly (4):
- SLC37A3 (solute carrier family 37 member 3): enables, IBA; IEA
- ABCB1 (ATP binding cassette subfamily B member 1): enables, IBA; IEA
- ABCC1 (ATP binding cassette subfamily C member 1): enables, IEA; ISS
- SLC47A1 (solute carrier family 47 member 1): enables, IEA; IBA

Genes annotated directly: enables, IEA (12):
- ABCC2 (ATP binding cassette subfamily C member 2)
- ABCC3 (ATP binding cassette subfamily C member 3)
- ABCC5 (ATP binding cassette subfamily C member 5)
- ALDH3A2 (aldehyde dehydrogenase 3 family member A2)
- ATRAID (all-trans retinoic acid induced differentiation factor)
- RALBP1 (ralA binding protein 1)
- SLC17A3 (solute carrier family 17 member 3)
- SLC22A1 (solute carrier family 22 member 1)
- SLC22A2 (solute carrier family 22 member 2)
- SLC22A6 (solute carrier family 22 member 6)
- SLC31A1 (solute carrier family 31 member 1)
- SLC47A2 (solute carrier family 47 member 2)

Further genes annotated to more specific terms (9):
ABCG2, ABCC13, ABCC10, SLC46A1, ABCB11, ABCB5, ABCC4, ABCA8, ABCC11

GO term: xenobiotic transmembrane transporter activity
Enables the directed movement of a xenobiotic from one side of a membrane to the other. A xenobiotic is a compound foreign to the organism exposed to it. It may be synthesized by another organism (like ampicilin) or it can be a synthetic chemical.
Identifier: GO:0042910
Parent terms: is a transmembrane transporter activity
Child terms with annotated genes: ABC-type xenobiotic transporter activity (14); methotrexate transmembrane transporter activity (1)
